Organism: Homo sapiens
Source: TFLink, small- and large-scale evidence (part 2 of 2)

Targets, continued:
ESRRA, YIPF5, PLPBP, TYW1, KDM6B, NDUFAB1, ITSN1, SPATC1L, HTR3D, TIPIN, GNL3, SIRT3, KANK1, BORCS8, MAU2, CCDC159, GPR107, PTPRA, LIN28B, ITPK1, ARHGAP40, HSPA1L, HOXB7, NDST1, CHCHD1,
CDC42SE1, ARHGEF1, L3MBTL3, CENPB, STXBP1, SLC38A10, LZTS3, SERPINI1, NUPR1, E2F6, LIN7C, LMCD1, EIF3D, FAAH, CNTROB, DDX1, LCE3A, DIAPH3, MAN2B1, BTK, BLTP2, CCDC22, RAN, SCRN3, PDSS2,
MRPL13, HLTF, DHX40, PROZ, KDM2A, RNF144B, BST2, ASCC1, WBP4, NFU1, RMND5A, PIK3R1, ZNF354A, ZDHHC24, SNCB, VPS33B, IL11RA, CTXN1, DHRS2, NAP1L1, ETF1, ANGPTL4, SYTL1, SP100, SLC5A11,
CHD9, ZNF701, CCDC85A, BAP1, RPL41, UBE2M, LEPROTL1, RERE, DNAJC24, E2F4, AKAIN1, TBC1D9B, RABGAP1, ANKRD2, USP1, BCAR3, RBMX, NFRKB, ANKRD39, ZNF585A, KRTAP5-5, NUDT21, PKLR, ATP5ME, IMPG1,
TRPC1, ITGB3BP, CDYL2, TECPR2, PIP5KL1, BAZ2A, TMEM167B, ALG1, LSM8, EPHA2, ZNF579, DAD1, CEP57, IFT38, OXLD1, PKNOX1, BCAS1, UBXN1, PURA, KCNS1, TIRAP, PKDCC, MAGI2, ANKIB1, DHX37,
YJU2B, RGL1, TSG101, CSTPP1, OSTC, ASH1L, PGAP3, EIF2AK1, SELENOV, NPHP1, SNAP23, ZNF561, DTL, HMGXB4, MRPL16, ISG15, ZNF609, PIH1D2, PLEKHG4, RAD54L, PWWP3A, SCLT1, GINS3, TMEM87A, ITSN2,
ATP9A, ZNF581, NUP153, PRXL2C, IFT74, CTNNA1, FST, RHEBL1, SRSF3, TMEM177, CCDC127, SWSAP1, BBS4, SMARCAD1, ALG3, CCDC15, ZNF839, SHISA5, PRM3, TMEM62, CALR, PCGF5, MAT2B, CAPZB, NFKBIB,
SH3RF2, INPP5B, RAB27A, IMMP2L, CMTR2, TMTC1, RAPGEF3, POLM, NRP1, PSIP1, FAM50B, GMPPA, HSD17B6, BROX, POLD1, PAN3, POLK, VAV1, LRBA, ITGB1, UBE2H, SP3, ASAP2, MRPL20, TMEM167A,
PIK3IP1, DCAF17, MPI, GRIN2A, PRDM8, SFPQ, TTLL13, P3H1, SPHK2, PDSS1, CISD2, PYM1, VARS2, CSK, KIF20A, RHBDF1, GRWD1, ITPRIPL2, CA5A, FAHD2A, CD72, ATG4B, CALD1, GMPR2, RELN,
CCNDBP1, ID3, SH2B1, PALB2, KCNJ2, TARDBP, PPP1R12A, FRMD8, SLC39A7, ZBTB41, AVEN, YAF2, PSMC2, SF3B3, AP4B1, BLVRB, TTC21B, GXYLT1, HAUS4, PROSER2, THOC2, RPS2, FDX1, NDUFAF5, TMEM70,
TRMT5, DOC2A, SDHC, MICAL3, ITGAE, DCLRE1B, PIN4, PDIK1L, BBS1, IFT56, IRF3, HINT2, AP5M1, UBE2Q1, INTS2, FASTKD3, THAP2, IRGQ, SGK3, G2E3, NDUFAF4, NECTIN2, CREBL2, POLR1A, PBX3,
ICE1, CMTM8, ZNF500, AXIN2, SHLD1, UBR2, NPTN, LENG1, CBL, PPHLN1, ZNF639, CHD6, NUDT2, MBIP, CA13, EIF2AK4, UBR1, GRHL1, RASSF6, RASSF3, BBS12, HP1BP3, GPBP1, PDPK1, ECD,
TEX261, TMEM117, NR1D1, RIGI, POMT2, C2CD4A, DDX46, NUP88, ZNF747, RRP15, C1D, PTBP3, KAT8, ERAL1, PDCL3, SASH1, SRR, DPF1, RNF220, SLAIN2, RPL34, DNM2, FAM169A, PHIP, EIF4E1B,
WTAP, CEP131, CCT7, GPRC5C, MARCHF2, ADD3, DDAH2, PNO1, SLC66A1LP, FGFR1, REXO4, CCDC88C, GPR137C, MRM3, ZNF106, RAB11A, TK1, SPACA5, FRS3, ZKSCAN8, EIF4A2, ZNF572, CC2D1B, LAPTM4B, CCDC106,
PAIP1, ZNF436, STAT3, CASZ1, DAP3, APBA3, ZDHHC2, FAU, ZNF521, DEPDC7, BBS7, STOML1, BICD2, CNTN2, NDUFS2, EGLN3, C17orf75, RBL2, CCDC43, ARL4A, PHLDB1, LSM2, ATP5PF, DDX39A, CDKN3,
CFAP36, OCEL1, NUP155, SOS1, ZNF563, FBXL8, GNAS, MAFA, ADPRM, MRPS18B, LLGL2, TSPAN9, NDUFAF3, ATF1, OSCAR, ITPR1, TPM3, TRMT9B, LYRM2, ACOX2, IFT46, SEMA4G, TUBB, HMGCL, MRPL15,
MAP3K14, CFAP96, SUOX, DCTPP1, COPS4, LNPK, ACTL8, ZNF549, NUDT4B, NTN4, SECISBP2L, REXO5, CLCN7, RPS19, SIN3B, CAMK2B, CARINH, BCL2L2, CD68, ERO1A, RNF111, TMEM126B, MARCHF9, ZBED8, TIGAR,
ETFRF1, FAM220A, WDR12, PPTC7, EIF2B5, INTS1, SLC35B2, MLLT10, COX19, AKTIP, LRSAM1, SRP9, LNPEP, DLC1, COG6, THSD4, CORO1A, SPATA24, PDGFC, MXD1, DHX8, CMTR1, WDR53, C1orf74, H2AZ2,
MTRES1, SRSF6, SAT2, CIC, ANGPTL8, BEND6, CAMSAP3, TONSL, SLC9A7, RALGAPA2, ZSWIM4, RPS15A, GTF3C2, PSMD11, EXOC4, GNL1, GLCE, COQ5, ZNF557, ZNF23, AGAP3, DUS2, C1orf21, PHF23, NAALAD2,
FBXO8, ERVK3-1, AASDH, NFKBIL1, MASTL, MTHFD2L, UBE2D2, OTUB1, FZD2, DNAJC8, H2BC12, HNRNPA1, TYMS, ECE2, UBE2D1, RBM48, ZNF143, CCDC66, ZNF317, MYCN, RND2, PKMYT1, TMEM216, CIAO2B, ARHGAP42,
PDXDC1, VANGL1, HOXD1, GANC, NUS1, VTI1A, ATP5MC2, RAB4A, TNFAIP8, RINT1, ELL3, NEU4, LDB1, CACNG7, CASP7, MYB, PRKACB, INTS13, SHF, ZCCHC9, UBAP2, SCAF11, NRDC, PSMD14, MCM3,
CCNI, CUL7, PCIF1, TMEM143, PLOD1, SYNGR4, ATG5, CBLC, RPF2, MYADM, FAM162B, LMF1, ACAD9, FREM1, PLTP, BMPR2, KIFC3, HARBI1, NDUFB6, SCNN1G, CNTNAP2, PSMD9, INKA1, INSM2, ZFAND3,
ASTL, ZCWPW1, DNAAF3, MRPL10, SLC7A6, TBL1X, ATP5MC1, GSDMD, XPO7, KMT5A, NYAP1, RAB3D, ZBTB26, POLR1B, NFIX, HS6ST3, PNP, KLHL36, PDCD2L, ABCA3, ZNF555, KLF3, B4GALT5, TRIM24, AKAP17A,
FTCDNL1, OTULIN, NUP214, HSP90AB1, ZSCAN16, PIERCE1, NBR1, MRPL58, PPP4R2, SLC16A12, FN3K, TRABD2A, MYBBP1A, HPCA, CKS2, RAB11FIP5, TMEM67, TPM4, RPL27, SLC44A1, SWAP70, TSPYL2, PDCD10, GTF2H4, SGMS1,
TAGLN2, CTR9, IMPDH2, DNAJC18, TSPAN2, FMNL1, FLCN, TREX1, SRP68, MORC2, DHRS1, RMI2, USF3, ABHD17A, TMEM267, ZNF296, VAT1, FTO, NDFIP1, REPS1, IFI27L1, PKNOX2, TM7SF2, AXIN1, FABP1,
HSD17B4, B3GLCT, DCAKD, NPC2, CCNK, RNF169, GRM8, ITFG2, SPTBN4, DDX3X, DDX39B, PTCD2, TGFBRAP1, CPED1, SPATS2L, ODC1, DYNC2I2, DPY19L4, YBX3, AJUBA, DDIAS, COMMD9, RBKS, OPRL1, AGFG1,
RILP, CFAP298-TCP10L, B4GAT1, CCNC, RGS5, ZNF283, ASB1, ENOX2, IQGAP3, ZNF775, SERF2, POLR1E, PHRF1, HSCB, PRR14, NPHP3, ATG101, SPAG1, GGH, BMP2K, CDCA5, RAB3GAP2, AUNIP, USP3, MAP2K4,
SETD9, TNRC6B, GH1, DHX15, TARS1, VPS11, RRM1, FMR1, RICTOR, SOS2, DHODH, SYMPK, RPL12, MRPS21, CRELD2, DNAJB2, ACBD4, ASIC1, MCAT, CLPP, FBXL12, KRTCAP3, PKP2, ANKRD36, UBTF,
TMEM79, MRPS31, EXT2, ZSCAN30, RBBP4, CSHL1, RPL30, NOC4L, PSMA7, FKTN, RIPK1, BMAL1, HJURP, PDE2A, POLR2L, CBX3, KANSL3, CAMSAP1, HMGCR, LIMK1, RAF1, CDIN1, CYCS, ZNF576, TRAPPC6A,
MOCS2, TMEM53, ABCF2, TK2, PNPT1, EDC3, CZIB, DNAI4, HBP1, RIMOC1, FAM149B1, PPM1J, PBX2, TF, CIT, NEDD8-MDP1, TMEM126A, BRI3, ADGRG6, SLTM, TMED4, MRPS27, ZBTB38, ZBTB10, MTMR4,
GNAI3, TERF2, ITIH1, BANF1, ATN1, TCF25, FAM133B, SEMA4C, SNX5, PER2, RAB37, VAMP7, PIAS3, MLH1, EXOSC6, PRDM10, CAP1, STK36, HDAC6, AXDND1, TRIM46, RDH13, INHA, BCAR1, ANKRD11,
DECR2, UBA5, RAP1B, DEPDC1, GDAP1, MRPL49, NRAS, STK25, RBM8A, PXYLP1, PKN1, SLC27A4, ISG20L2, MTA1, C1RL, RNPS1, DUSP1, GHR, AP2B1, DELE1, SKIC8, CTDSPL2, SNRPN, SZT2, OSGIN2,
DBNDD1, NCR3LG1, C4orf46, SVIL, TIGD1, PTP4A2, IGLV9-49, RNF227, SAR1B, PHAF1, SMG9, ARK2N, ACBD5, ZNF395, NAIF1, CNTRL, KLHL27, CNOT7, CCDC91, CNEP1R1, SLC2A11, LPIN2, TOMM6, EEIG1, ARL4C,
MAP3K10, CROT, ORC1, NR2C2, GPR21, FLT3LG, GEMIN6, PCBP2, BRD2, SNRNP70, FBXO6, GRIK4, ARL6IP4, TUBA4A, ABHD13, CDC14A, ADI1, RPL7A, LATS2, RPL35, DHX36, TTC8, POLR3B, UBE2V2, TRAPPC13,
FGF5, OMA1, ZNF641, SENP8, B3GNT2, TAPT1, ANKRD24, PRKAB2, PPP1R3D, HMGA1, RPS24, PCGF1, ATR, POLB, LHFPL5, TYMP, BTBD3, SETBP1, ALMS1, DLL4, TMEM259, RABL2A, ADGRE2, YEATS4, AMOTL2,
PPP1R11, TOR1AIP2, PRMT5, SLC3A2, CENPU, RORA, ZNF587B, ATP6V1E2, POLR1H, DNAJC5, EMG1, NDUFC1, C12orf76, AGO2, KIF2C, SPPL2B, UBE2D3, DYRK1A, DMWD, MTR, MPST, WRAP53, SCRIB, PSME3, LMO4,
MIDEAS, TMEM242, ZMYND11, PSMB7, ANKRD36B, FGF9, NEU1, ARHGEF3, HIPK1, ERMAP, SMG7, USP21, C1orf53, TP53, GSTK1, SORT1, SLC1A5, LHX9, TMC8, CCND3, PON2, VEGFA, FBXO24, PNISR, H2AC21,
SCAMP3, OPA1, TARS2, FBXO43, RPL29, EXD1, GPALPP1, WDR76, CRLF3, NOP58, CRTC3, FDXR, CLSTN1, EGFL8, FIG4, CTSV, AIFM1, B3GAT3, DESI1, DDB1, PFKFB2, CLK3, GABPB1, SCYL1, TAF3,
LGALS3BP, WEE1, ZNF598, CENPP, COMMD2, MYO6, LPP, TNFRSF8, VPS37D, SNX9, TXNRD2, FAM149A, TUT1, COG4, FAM161A, C6orf62, BZW2, SOX9, RBM10, SGK1, ORC2, PDE11A, TAP2, C2orf72, MKKS,
FAABTP, PHYKPL, DCP1B, ECI2, RABGGTB, CFAP221, EPS8L1, MGST1, SH3TC2, PML, JUND, IQGAP2, TSPAN5, OAS3, SPDL1, OGFOD3, SYCE2, EFEMP2, PIK3C2A, IWS1, MAP1LC3B, RECQL5, SMIM8, GPN1, STAG2,
IFT172, KIF4A, LBH, CASTOR3P, MTMR14, AGFG2, CHMP4A, ERCC6, BOLA1, NECAP1, KBTBD4, KDM7A, CDC42, CABLES1, RRAGB, APBA1, CHMP1B, ETFB, LIMK2, TRIM13, METAP1, MPHOSPH8, PYCR1, COQ7, UTP23,
GET1, MRPL46, FKBP1B, THUMPD3, LDHD, NUDCD3, HINFP, U2SURP, MYBL2, DIO1, SEC63, ERCC4, EIF2A, MIS12, GTF2H5, RPS4X, MEMO1, ZNF668, FZD6, CWC25, PKHD1L1, GALNS, CCDC51, SKIC3, MSH4,
FRMD6, TIMM8A, DCAF8, MYNN, ZC3H14, PHACTR2, CORO7, SLC31A1, STAMBP, EPHB4, NDUFS6, DNAH2, ZKSCAN5, DNPEP, RCN1, TJP1, CYTH2, FAAP20, CTBP1, FBXO33, TPR, IREB2, ZFYVE19, COASY, NRM,
PIP5K1A, MEX3C, RAD54B, CHST10, ZCWPW2, PPP1R16A, TASOR2, HMBS, MTBP, MROH1, MESD, GNA13, NIBAN2, CFAP65, PRSS56, PRPF3, CSTF3, VPS37B, GRPEL2, SUGP2, ORC4, PPP6R2, VAV2, CITED1, ADAM22,
KLHDC4, EXO1, ZFPM1, RLIG1, ZNF207, ANKRD6, AZIN1, GGA1, WDR83OS, PRKAG1, VMA21, SFR1, F5, PRRC2A, RAB8B, HYKK, SEC14L2, TMEM39A, NCK2, SEC61B, DNMT3A, DTD1, RPGRIP1L, STX12, STX1B,
ORMDL2, DDX25, CCL26, DOK4, TSNARE1, TRIB3, SYCP2, SLC35E1, CCDC12, ATG4C, TBL1XR1, ZNHIT6, RRAS, TRAPPC9, CSPP1, SNAPC3, PLA2G4C, FHAD1, TBC1D31, SMG5, VPS39, MED13, CPPED1, BRCA1, MYL12B,
NOP56, HPN, ARMC7, TMT1B, HAUS1, PPP1R9B, TMX1, TMEM214, UNC13D, DERL2, PRR3, KCNJ11, ATP1B3, ANKRD40, EHD4, H2BC11, IMMP1L, GNAI2, MAST4, TCN2, TRMT11, DGUOK, LSM14B, PIP4K2C, TOMM20L,
TATDN3, NSL1, PTMA, EIF3G, NEURL3, MAGOHB, RNF25, IMP4, DLAT, GLDC, METTL21A, RRP8, LRRC27, CCDC124, PCOLCE2, SLU7, GOSR2, SMPD4, VIRMA, NDUFS3, VPS18, MICAL2, BTF3L4, CCDC117, SLC25A25,
SMARCD1, LGI4, LIPT2, GIPC1, CACYBP, SRSF9, STOML2, ETFA, SRGAP3, MARCHF7, ZNF575, MRPL19, METTL25, ATP6V1F, ENPP1, AOPEP, SYAP1, PLCG1, LSP1, STIM2, NDUFV3, KMT5B, CCDC88A, BLOC1S3, DIXDC1,
WAC, ARFGEF2, TRAK1, SRRM5, ATF7, CKLF, USP45, RNF103, SLC9A1, DDX50, ZCCHC4, CSNK1A1, LANCL1, GCA, BABAM2, LINGO1, FAM184A, FZD1, DSTYK, ARPC5L, ZSWIM1, ELMOD2, GLIS2, PRCD, KIN,
PRIM1, NRXN2, FKBP15, KLRG2, DLD, ATP5F1C, THBS3, PLEKHA3, NHLRC2, KIAA1143, TLE1, THAP7, GNAQ, NXF1, DMAP1, TMEM263, CD74, CITED4, NR2F2, HIGD1A, USP39, KIAA1586, SSTR3, SLC30A6, SMTN,
COLEC11, MEPCE, TSACC, RAP2B, UQCC1, GNE, B3GNT3, MAPKBP1, SEMA6C, SUGP1, SAV1, ZNF473, JMJD1C, KMT2C, HDAC4, RPP38, MRPS33, MED29, ZNF343, IRF2, PPM1L, AKAP3, ACOT13, PRSS36, TIMM17B,
CDC37, MTERF4, LRRC63, C12orf60, SIRT5, TP53BP2, OARD1, ZFYVE26, HMGCS1, SPRYD4, CSE1L, IGFBP1, SPDYC, MEST, POLR2F, FBXO45, IQCN, RBM15B, TTC28, MMACHC, SLC29A3, SERTAD2, GPRIN1, PCCB, CRTC1,
APOC4, COA6, EPB41L4B, TRAPPC3, STARD4, APOE, MAPK1, C9orf78, CENPQ, STK3, DST, NEK2, MFGE8, PSEN2, RPL38, JMJD7, MYG1, FGFR1OP2, KDSR, MBTD1, C17orf58, FAM13A, UBL5, CENPF, GPR161,
PTOV1, PPP1R12B, TPGS1, DHFR2, SERPINH1, GDE1, POLR2C, CAMSAP2, BMAL2, ITK, HS3ST2, GCFC2, ADRB1, WASL, SHB, ZCCHC24, FSAF1, C1orf50, SEC22A, GLUD1, H2BC4, SMC1A, NCOA1, SPECC1, VLDLR,
SDCBP, RNF8, TRIM36, CUL1, STT3A, NUSAP1, FBXO34, KRT8, CASD1, RAB26, TOMM7, RASSF4, NOP9, UPP1, NR4A3, ABCB7, LRPPRC, GABPA, PRRT1B, RPSA, GLOD4, LETMD1, BAZ1B, EVA1B, ADRM1,
TMEM123, C22orf46P, CETN3, HEXIM2, ALKBH5, LRRK2, NUP37, KRR1, FBXL17, TOR1A, PIGA, MINPP1, TPD52L2, SNRPD1, MAP3K20, KIF20B, ANKRD28, SSBP1, ZCCHC10, DTWD1, CPSF7, SHTN1, RIT1, EIF4H, ZNF684,
IL12A, MAP2K2, ZC3HAV1, MYO15B, KIAA2013, TCF7L2, ARL6IP5, DNAJB14, GTF3C3, GPX1, ZFAND5, RNF6, ABR, CHEK1, FBXO31, COQ8B, ZNF407, SVBP, GBF1, TMEM221, PGC, PBRM1, TRNAU1AP, OTUD4, RTN3,
SRSF1, NKX2-1, DDX19B, FAM110A, TRUB2, NME2, GIT2, ZNF552, NOL4L, CCAR2, TATDN1, ZNF830, ZNF616, EMID1, TERF2IP, ABL2, FAN1, GDF15, MRPL24, MAPKAPK3, SBNO2, TMEM129, MRPL43, GADD45B, WASHC2A,
ABCC4, OSBP2, SPICE1, ZMYM1, ROCK1, PPP2R1A, C2CD2, TSPAN4, NEDD8, PLAGL2, TMEM184B, SEC23IP, ZNF821, DRG2, RPRD2, BCAS3, ATG9A, VIL1, CFAP52, NPPB, PSMC3IP, SMAD2, ALAS1, RPL39, TOLLIP,
MRPS18A, EPS15, PROS1, SEC14L4, CENPT, ATXN7, RNF145, BCL7B, TACO1, NASP, PLEKHM3, GCKR, ZDHHC8, MPC2, DHX29, FBXW5, ARL2, SRGN, MKRN3, UNC119B, AGGF1, CARHSP1, ACD, INTS12, DNAJC2,
ZNF709, AGPS, MSANTD4, HELZ2, MDGA1, POLG, PARP4, FAM120B, C2orf42, MSANTD3, DECR1, NDUFA9, PRPF38A, MEN1, MAPK13, PLEKHF2, TYK2, SPPL3, NOL10, LYPLA2, ISCA2, ATAD1, CAMLG, MERTK, PRAG1,
H2AX, PGBD1, CCT3, ANKRD34A, DOCK6, SLC15A4, EFCAB7, SH2D3A, WDCP, ARB2A, SEC14L1, RPL18, LRATD2, KLHL9, QPCTL, INO80B-WBP1, TNFRSF1A, DHCR7, HNRNPUL2, PHYHIPL, CEP70, SFT2D1, LIFR, SLC38A1, CARF,
PPID, DENND4A, WDPCP, HSP90B1, PLA2G4B, SLC10A7, WDR43, KIAA1217, CADM1, ARL5B, RASA2, HPD, MRPL36, GNB1L, PGAP2, NUDT16L1, HIGD2B, KLHL24, VTI1B, CIMIP6, SLC41A2, ZDHHC7, WDR41, VAMP1, ERN2,
CBLB, FSD1, PINK1, ESPL1, ZNF45, ZSCAN12, DRC9, LRCH4, AKT1, LARP4B, LASP1, KLHDC9, PSMC3, PSMB4, ZNF26, SMIM26, WDR55, HNF4G, GNPAT, CDC50A, KCNIP2, COPS2, PPCDC, CIRBP, WBP2,
SUPT16H, CNOT1, HSPA8, HECTD1, DYNLL1, DLX4, NOM1, CTSC, AP3S2, ZBBX, RPS10, DIAPH1, PRKCI, TSFM, GTF2A1, CCT6A, TSC1, RAB1A, UQCC5, SLC9B2, SETD6, TPST1, POT1, C1orf35, HERPUD2,
C12orf56, FAM204A, ALDH18A1, ZFC3H1, SIRT2, HUS1, UFM1, ZNF669, NSUN5, USP25, CTNND2, LTAP1, ASNS, ZSCAN20, KLHL20, CYP4F2, DLX6, WIZ, STAT5A, FASTKD5, AMDHD2, ATG7, TRIM29, KRIT1, ZNF354B,
IFT70B, NLGN1, CNIH4, FOS, FOXO3, FUS, MMAB, SOCS5, CEP170, SNRPD2, USPL1, EIF2B1, TMX3, ZBTB35, RFESD, LARP4, CWC15, SH2D6, USP34, VAMP2, XRN1, METTL15, KRABD5, USP9X, EFS,
ZNRD2, GPBP1L1, ELK4, ZNF460, TMEM184C, SMC2, PPP1R3B, CDR2, PSMC5, TSPAN10, TENT5A, SOCS4, PTAFR, PACS1, RIOX2, DPP3, ZBTB4, GABARAPL1, MBD6, EXOC5, MRPL30, PDIA6, DNAJB12, SLC29A1, RFWD3,
RPL22, ABCB8, PROCR, ARHGAP27, XYLT2, FMNL2, SAMD3, MRPS2, GATAD1, ZSCAN25, CLTC, PDLIM5, POM121C, COA3, BORCS7, TRMT6, TUBB4B, CALML4, CPQ, GRAMD1A, PIGU, TMED10, ATRIP, EXTL2, FAM76B,
CCDC137, MINDY2, LRRC75B, SLC25A11, GOT1, R3HDML, ZNFX1, DUT, COX8A, RPL36A, GATB, ALG2, SUCLG2, PLXDC2, SLX4IP, OGFOD1, MED15, RAB3C, ZNF501, DDX59, BPHL, PEX14, CALM3, RBM14, CCNB1IP1,
ZNF646, SAYSD1, GNG10, GADD45GIP1, AFMID, ATRN, ZNF322, ZC3H10, PPP4C, KRTDAP, REXO1, DPP8, GIN1, TSLIG1, LNP1, ARID1A, RNF144A, TCTN3, TNPO3, ZNF71, GABBR1, NKAIN4, ATF6, PHF7, RHOT1,
RBM25, B9D2, NSMCE2, NOPCHAP1, RHOQ, PSMC1, RAD18, SLC35H1, MACROD1, ADIPOR2, CDK5RAP1, PERP, MYCBPAP, ABCC1, MCTS1, ELAVL1, TNNT2, MYL6, NEMF, DTNB, MRPL52, IGHMBP2, PDRG1, INPP5K, MALT1,
JMJD4, NRTN, PIR, HMGN3, UGGT1, BMPR1A, CCDC13, WNT2B, MTA2, MND1, NUDT3, ALYREF, WFDC2, NEDD9, PFKM, INAFM1, APLP2, FAM53C, HLA-DMA, ARHGEF37, FKBP4, TRAIP, TIMM50, MCFD2, BECN1,
NOS3, PHKA1, EVL, ASXL3, PLXNA3, RNF19A, C21orf91, C19orf12, NSA2, DNAJC10, NETO2, TCTA, ST8SIA1, CSF3R, UTP20, DDX52, SNX16, TANK, MDH1, DENND6A, MTF2, ESYT1, SUMF2, RHOF, HPCAL1,
ALDH7A1, LRRC23, GTF2B, ZC3H13, SYTL2, MPRIP, METTL9, ANG, SNAPC5, POC5, SPRYD3, KCNJ6, APCDD1, USP30, STK11, ZNF483, ZNF358, LRRC46, ST7L, PER1, CUEDC2, MDC1, PAXBP1, FXR1, RPL15,
AARS2, CCDC121, ADAM15, C8G, DALRD3, ZNF148, ACTN3, UBOX5, CBX1, CYTH1, DDX5, HRCT1, ENPP3, HEMK2, PCNP, GARS1, ADSL, CDKN2C, CDK4, ZBTB34, RTCB, TRADD, ACTR10, EEF2, MSI2,
EARS2, RARA, IFITM3, TMEM260, ST3GAL2, ZNF75D, CCDC134, DRC8, RPS8, UBE2E3, ETV4, ELOC, GLB1L3, PTCD3, POGZ, INTS5, SNX18, SDHA, LSM5, SMARCD2, PTPRH, TSEN15, P3H3, PSTK, ACTB,
DDX21, SLC35F1, ZNF879, UBE2R2, FANCC, PURG, SHLD2, HS3ST4, AHCY, ZMAT3, EEF2K, SYNE2, SLC7A7, KBTBD2, PYROXD1, BBX, ATAD2, NABP2, AZI2, MCM9, SLC39A3, FLYWCH1, SNX14, VPS13B, TMBIM6,
RGS19, ENO1, RPS26, TSPAN14, ACAD11, TNPO1, IST1, CCDC194, RBM4, VRK3, DNASE1, ZNF205, IRF9, RAD51C, COX11, CNPPD1, TRAF7, WDHD1, GNAL, FARP1, WDR24, BCDIN3D, CDCA2, NFXL1, CTIF,
ZNF300, CCT2, RAB20, TOR1AIP1, SMARCAL1, TNKS2, SIRT6, RNF170, L3MBTL2, UFSP2, EBPL, MICU3, TAF6L, NAGK, CHCHD3, NFYA, ZSCAN5A, DPY19L3, EPS15L1, CDC14B, SENP1, EYA3, AADAT, DCAF12, SLC25A1,
IER5, STK33, PIGC, PHF20L1, GFM2, EIF1AD, SPRED1, FDFT1, CTNND1, UTP14A, ZNF841, PRELID3A, CPAP, DENND4B, ATP23, RNF38, MITD1, GTF2H1, OSTM1, SNX11, HOOK2, AGO1, EPOR, KDM3A, GATA5,
CANT1, NR1D2, H2AC7, BORCS7-ASMT, MBD1, PPP1CC, ANXA2R, ERICH1, SPON2, DNAAF4, UBL7

Transcription factor: RBM39 (RNA binding motif protein 39)
